Organism: Mus musculus
Source: miEAA, GO Annotations indirect mature

microRNAs (28):
mmu-miR-466f-3p, mmu-miR-3064-5p, mmu-miR-3110-5p, mmu-miR-876-5p, mmu-miR-1199-5p, mmu-miR-1943-5p, mmu-miR-665-3p, mmu-miR-329-3p, mmu-miR-3085-3p, mmu-miR-5125, mmu-miR-511-5p, mmu-miR-363-5p, mmu-miR-546, mmu-miR-653-5p, mmu-miR-298-5p, mmu-miR-345-5p, mmu-miR-1195, mmu-miR-1952, mmu-miR-362-5p, mmu-miR-709, mmu-miR-362-3p, mmu-miR-1946a, mmu-miR-149-5p, mmu-miR-466i-3p, mmu-miR-532-5p,
mmu-miR-467f, mmu-miR-3089-5p, mmu-miR-1896

microRNA set: 'de novo' XMP biosynthetic process (GO:0097294)
